Organism: Arabidopsis thaliana
Source: Gene Ontology annotations
Aspect: biological process
Evidence codes: IBA biological aspect of ancestor; IEA electronic annotation

Genes annotated directly (1):
- MOS7 (nuclear pore complex protein-like protein): involved in, IEA; IBA

Genes annotated directly: involved in, IBA (9):
AT3G49990 PUM23 RAN-1 RAN2 RAN3 RAN4 RID2 XPO1A XPO1B

GO term: ribosomal small subunit export from nucleus
The directed movement of a ribosomal small subunit from the nucleus into the cytoplasm.
Identifier: GO:0000056
Synonyms: ribosomal small subunit export from cell nucleus; ribosomal small subunit export out of nucleus; ribosomal small subunit transport from nucleus to cytoplasm; ribosomal small subunit-nucleus export
Parent terms: is a ribosomal subunit export from nucleus
